MAPK4 (Homo sapiens): relations recorded in curated interaction databases

MAPK4 interacts with ACOT8 (IntAct/BioGRID) [PMID 32707033]; ACSL3 (BioGRID) [PMID 23602568]; AHCYL1 (IntAct/BioGRID) [PMID 32707033, 33961781]; AHCYL2 (IntAct/BioGRID) [PMID 32707033, 33961781]; AKT1 (BioGRID) [PMID 30688659]; ALDH3A2 (IntAct/BioGRID) [PMID 32707033]; ASTL (BioGRID) [PMID 33961781]; ATAD3B (IntAct/BioGRID) [PMID 32707033]; ATP1A1 (IntAct/BioGRID) [PMID 23602568]; CACYBP (IntAct/BioGRID) [PMID 32707033]; CALML3 (IntAct/BioGRID) [PMID 21988832]; CCND3 (HPRD) [PMID 16360641]; CCT3 (IntAct/BioGRID) [PMID 32707033]; CCT4 (IntAct/BioGRID) [PMID 32707033]; CCT5 (IntAct/BioGRID) [PMID 32707033]; CCT6A (IntAct/BioGRID) [PMID 32707033]; CCT7 (IntAct/BioGRID) [PMID 32707033]; CCT8 (IntAct/BioGRID) [PMID 32707033]; CDC37 (IntAct/BioGRID) [PMID 32707033]; CREB3L3 (BioGRID) [PMID 33961781]; CRK (IntAct/BioGRID) [PMID 21988832]; DNAJC10 (IntAct/BioGRID) [PMID 32707033]; DUSP2 (BioGRID) [PMID 27432908]; DYRK2 (BioGRID) [PMID 33961781]; ERC1 (IntAct/BioGRID) [PMID 23602568, 32707033].
MAPK4 interacts with ESR2 (BioGRID) [PMID 29509190]; FAR1 (IntAct/BioGRID) [PMID 32707033]; FASTKD5 (IntAct/BioGRID) [PMID 23602568, 32707033, 33961781]; FKBP5 (IntAct/BioGRID) [PMID 32707033]; FKBP8 (IntAct/BioGRID) [PMID 32707033]; FZR1 (BioGRID) [PMID 33306668]; GAB1 (HPRD) [PMID 12008033]; GAB2 (HPRD) [PMID 12008033]; GCN1 (IntAct/BioGRID) [PMID 32707033]; HEXIM1 (BioGRID) [PMID 29845934]; HKDC1 (BioGRID) [PMID 33961781]; HSP90AA1 (IntAct/BioGRID) [PMID 22939624, 32707033]; HSP90AB1 (IntAct/BioGRID) [PMID 22939624, 32707033]; HSPA8 (BioGRID) [PMID 33961781]; HSPBP1 (IntAct/BioGRID) [PMID 32707033]; ILVBL (IntAct/BioGRID) [PMID 32707033]; INPPL1 (BioGRID) [PMID 33961781]; IRAK1 (IntAct/BioGRID) [PMID 32707033]; KIF23 (BioGRID) [PMID 31586073]; LPCAT1 (IntAct/BioGRID) [PMID 32707033]; MAP3K5 (BioGRID) [PMID 33961781]; MAP3K6 (BioGRID) [PMID 33961781]; MAPK6 (BioGRID) [PMID 33961781]; MAPKAPK5 (IntAct/BioGRID/HPRD) [PMID 18720373, 21675959, 23602568, 32707033, 33961781]; NDUFA9 (IntAct/BioGRID) [PMID 32707033].
MAPK4 interacts with PAK1 (BioGRID) [PMID 33961781]; PAK2 (BioGRID) [PMID 33961781]; PFKP (IntAct/BioGRID) [PMID 23602568, 32707033]; PIGS (IntAct/BioGRID) [PMID 32707033]; PLEKHH3 (IntAct/BioGRID) [PMID 32707033, 33961781]; POLR2B (IntAct/BioGRID) [PMID 32707033]; PRG2 (BioGRID) [PMID 33961781]; PRKDC (IntAct/BioGRID) [PMID 32707033]; PSMA7 (IntAct/BioGRID) [PMID 23602568]; RAD23B (IntAct/BioGRID) [PMID 32707033]; RPS6KA4 (BioGRID) [PMID 33961781]; RPS6KA5 (BioGRID) [PMID 33961781]; SFN (IntAct) [PMID 36931259]; SFXN2 (BioGRID) [PMID 23602568]; SFXN4 (IntAct/BioGRID) [PMID 32707033]; SLC25A10 (IntAct/BioGRID) [PMID 32707033]; SLC7A11 (BioGRID) [PMID 33961781]; SMARCA2 (BioGRID) [PMID 33961781]; STUB1 (IntAct/BioGRID) [PMID 32707033]; TCP1 (IntAct/BioGRID) [PMID 32707033]; TECR (IntAct/BioGRID) [PMID 23602568, 32707033]; TLCD3A (IntAct/BioGRID) [PMID 23602568]; YME1L1 (IntAct/BioGRID) [PMID 32707033]; YWHAE (IntAct) [PMID 36931259].